GO term: fructose-1-phosphatase activity
Species: Mus musculus
Database: Gene Ontology annotations
Description: Catalysis of the reaction: beta-D-fructose 1-phosphate + H2O = D-fructose + phosphate.
Identifier: GO:0103026
Parent terms: is a phosphatase activity
Aspect: molecular function
Evidence codes: IEA electronic annotation; ISO sequence orthology; ISS sequence or structural similarity

Genes annotated directly (2):
- Dcph1 (damage control phosphatase 1): enables, ISS; IEA; ISO
- Impa1 (inositol (myo)-1(or 4)-monophosphatase 1): enables, ISS; IEA; ISO
